mitochondrial outer membrane fusion
Rattus norvegicus, Gene Ontology annotations

The membrane organization process that joins two mitochondrial outer membranes to form a single membrane.

Identifier: GO:1990626
Synonyms: mitochondrion outer membrane fusion
Parent terms: is a outer mitochondrial membrane organization; part of mitochondrial fusion
Aspect: biological process
Evidence codes: IEA electronic annotation; ISO sequence orthology

Genes annotated directly (1):
- Nme3 (NME/NM23 nucleoside diphosphate kinase 3): involved in, IEA; ISO
